Disease: WAGR syndrome
Species: Mus musculus
Database: Alliance of Genome Resources disease annotations
Description: A chromosomal deletion syndrome that is a nephroblastoma that results in a rare genetic syndrome in which affected children are predisposed to develop Wilms tumor, Aniridia (absence of the colored part of the eye, the iris), genitourinary anomalies, and mental retardation. The condition results from a deletion on chromosome 11 resulting in the loss of several genes. As such, it is one of the best studied examples of a condition caused by loss of neighbouring (contiguous) genes.
Identifier: DOID:14515
Synonyms: 11p partial monosomy syndrome; Chromosome 11p13 Deletion Syndrome; WAGR; WAGR Complex; WAGR complices; WAGR Contiguous Gene Syndrome
Parent terms: is a intellectual disability; is a aniridia; is a nephroblastoma; is a 46, XY Disorders of Sex Development; is a Chromosome 11p Deletion Syndrome; is a Hereditary Neoplastic Syndromes
Evidence codes: TAS traceable author statement

Shown not to apply (1):
- Pax6 (paired box 6): not implicated, TAS (Pax6<Sey-Dey>) PMID:2173141
